Organism: Homo sapiens
Source: Harmonizome dataset HMDB Metabolites of Enzymes
Set type: metabolite
Association: protein-metabolite associations by manual literature curation
Measurement: association by literature curation

Genes (120):
AGK AKAP13 ARAF ARHGAP29 ARHGAP45 ARHGEF2 ARHGEF28 AWAT1 AWAT2 BRAF CDC42BPA CDC42BPB CDC42BPG CDIPT CDS1 CDS2 CEL CHN1 CHN2 CHPT1 CIT DAGLA DAGLB DEF8 DGAT1
DGAT2 DGAT2L6 DGKA DGKB DGKD DGKE DGKG DGKH DGKI DGKK DGKQ DGKZ GAL3ST1 GMIP KSR1 KSR2 LIPC LIPE LIPF LIPG LPL MOGAT1 MOGAT2 MOGAT3 MYO9A
MYO9B PCYT1A PDZD8 PGS1 PITPNM1 PLCB1 PLCB2 PLCB3 PLCB4 PLCD1 PLCD3 PLCD4 PLCE1 PLCG1 PLCG2 PLCH1 PLCH2 PLCZ1 PLEKHM1 PLEKHM1P1 PLEKHM3 PLPP1 PLPP2 PLPP3 PNLIP
PNLIPRP1 PNLIPRP2 PNLIPRP3 PNPLA2 PNPLA3 PNPLA4 PRKCA PRKCB PRKCD PRKCE PRKCG PRKCH PRKCI PRKCQ PRKCZ PRKD1 PRKD2 PRKD3 RACGAP1 RAF1 RAPGEF2 RASGRP1 RASGRP2 RASGRP3 RASGRP4
RASSF1 RASSF5 ROCK1 ROCK2 SGMS1 SGMS2 SNTG1 STAC STAC2 STAC3 TNS2 TRPC3 TRPC6 TRPC7 UNC13A UNC13B UNC13C VAV1 VAV2 VAV3

Gene list: DG(22:2(13Z,16Z)/22:2(13Z,16Z)/0:0)
Link: http://www.hmdb.ca/metabolites/HMDB07668
